Watermelon mosaic virus 2 (isolate Australia): curated Gene Ontology annotations
Source: UniProt-GOA
Evidence codes: ISS sequence or structural similarity

host cell cytoplasm (cellular component, GO:0030430)
- P20235 (Genome polyprotein): located in, ISS
